# KAT2B (part 2 of 2)

Organism: Homo sapiens
Source: Harmonizome dataset ENCODE Transcription Factor Targets
Set type: transcription factor
Association: target gene-transcription factor associations by binding of transcription factor near transcription start site of gene
Measurement: transcription factor DNA-binding by ChIP-seq

K(lysine) acetyltransferase 2B. CBP and p300 are large nuclear proteins that bind to many sequence-specific factors involved in cell growth and/or differentiation, including c-jun and the adenoviral oncoprotein E1A. The protein encoded by this gene associates with p300/CBP. It has in vitro and in vivo binding activity with CBP and p300, and competes with E1A for binding sites in p300/CBP. It has histone acetyl transferase activity with core histones and nucleosome core particles, indicating that this protein plays a direct role in transcriptional regulation. [provided by RefSeq, Jul 2008] (NCBI Entrez Gene Database, 8850)

Genes, continued:
LOC100289230, PSMC6, ZNF821, IKBKG, BBS2, C19orf44, KTI12, AANAT, CD320, CLK2, PRSS37, LSS, CHCHD5, HDAC1, TADA3, HBS1L, TIPARP, JRK, PTGFRN, TNKS, CNOT8, CLOCK, CDK11B, DSTYK, FOXD2,
CDNF, MLLT11, PPP1R15B, TSEN15, VCP, EIF4B, TEAD3, MRPL36, PRKRA, STX5, ARFGEF2, IGF2BP3, H2AZ2, PRSS23, RPL7L1, HNRNPK, HDGFL2, CAD, TAF11, GTF2H1, CKS1B, SNHG5, NTPCR, AURKAIP1, NUCKS1,
COA4, REX1BD, PRSS21, SNORD99, RPS6KA5, PWP1, IPO7, UBOX5, SNORD95, ZMPSTE24, DNAJB4, STAU2, DMTF1, SETD4, RAD18, CMTR1, DGAT2, RPA2, PTPN22, INO80C, ERP29, UGDH, TAF1A, EPS8L3, BORCS6,
WDPCP, CASP3, RB1, EMC7, CPSF1, TMEM109, MIB1, MTR, DSN1, GTF2H3, WDR18, MXRA7, FLJ21408, REXO2, DDX39A, MDH1, CDK4, TMEM250, PFDN4, ZBTB43, GTSE1, WDR11, MPV17, SNHG9, TMC8,
DNAJC8, CBX5, ARF4, PHAX, RAB11B, JUNB, SP2, MAP1LC3C, PRKAR2B, PTAFR, ZCCHC24, CTDSPL2, VEGFA, CZIB, SSMEM1, SLC30A5, ERAL1, VPS37B, AGPAT4-IT1, TSLIG3C, PAK1IP1, CCT2, DIAPH1, DCAF12, RPL22,
PLAUR, MRPL33, SLC35F2, WASF2, MTHFD2, GGACT, HPCA, CHEK2, NDUFV1, IER3, UNC45A, PPP1R12A, DCBLD2, COPE, FBXW11, HIPK3, SLC35E1, KBTBD6, LSG1, PRUNE1, RPL37, PFDN1, SFT2D2, C2CD2L, ATG3,
C3orf18, ULK4, WDR44, H3-3B, FIBP, BTBD1, RPS6KB2, STRADA, UBE2F, MND1, HMGN2, CCPG1, TADA1, S100PBP, ZNF34, LTBP1, RAF1, PRRT3, OPN1SW, TMBIM4, SCAMP1, PPWD1, C2CD3, MRPS14, COG5,
NDE1, SP4, NUSAP1, NOL8, PI4KA, GORAB, ZNF266, SPHK1, SLC25A28, RPL7, JAGN1, IKZF4, PSMC3, MIR4727, ABCA7, TOB2, UBE2R2, NEK5, EPM2AIP1, RAB5B, POLR3GL, ITGA2B, KDM6B, PSMB1, HMGN4,
ANO6, TRIM4, CCDC93, C4orf33, SUPT7L, CTNNBIP1, TEC, H2BC20P, ZCWPW1, C20orf141, DLEU1, RAB1B, DYNLT2B, TFRC, COXFA4, IVNS1ABP, XPC, SMIM9, ZMYM5, FAM89B, ALDH6A1, CARM1, MYBBP1A, ZNF652, SERTAD3,
RABGGTA, NUDCD1, EXD1, LTN1, MIR4678, KCNJ15, RECQL5, RFC4, C19orf12, LRRC73, ARRDC1-AS1, CCDC163, EIF5B, GNB2, ABCA3, CAT, RAB1A, CKAP2L, CCNH, PALS1, ZNF473, DONSON, MAP3K11, ZDHHC14, PPP1R2,
EIF2B4, LDLR, ACAP2, DOLPP1, ANXA7, SLC9A8, PCSK4, SF1, ZNF326, IFNAR2, NUDT21, SHBG, THAP6, WNT1, CDK7, STX17, ZNF641, VCPIP1, MIR4469, HDAC5, CSNK1A1, SPTLC1, FBXW2, CCT8, TPX2,
ZNF616, MED9, DANCR, CERS2, TUFM, UBE4B, TBXA2R, IL10, FGD6, RPLP0, EIF4G2, MIR3175, MDN1, RIBC1, MIS18A, RPL8, CDC34, ANKRD42, SRP68, WDR83, MAPT, PIH1D1, FBXO24, MYCBP, DUSP12,
KDM1A, ACSL3, UBE2O, KHK, FAM234A, CYP51A1, SLC39A11, ICAM4, XPO1, PA2G4, RPL11, ZNF385A, MYC, KRR1, ARRDC3, PLD3, APIP, ALKBH7, PTPN2, MORC2, LOC652276, PIEZO1, DHRS13, SNORD48, MIMS2,
FASTKD5, KMT5A, GTSF1, NAMPT, USP48, NUP98, ACTR1B, MAPK8IP3, MIR423, UMODL1-AS1, SLC26A2, CDC7, KIAA0513, PCMT1, ZNF446, C16orf46, POMK, SCAND2P, CTCFL, ABCB10, FUBP3, HBP1, HPS5, G3BP2, FAM3C,
SUOX, THRB, SUPV3L1, ROM1, KCNH2, ZBTB7B, CDCA7, H2AC13, MAST1, SH3GL1, CFDP1, GALK2, SNORA78, EIF3A, UBTF, SH2B3, BZW1, IFI6, LTAP1, UPF3B, SLC25A19, MZT2A, VEZF1, ANXA2, STX12,
RPL17, SPRY2, CFAP210, LOC100630923, USP47, EIF3J, TMEM175, NOP56, ZNF777, LINC00114, ATP6V0A4, SAE1, PRADC1, PTER, SNHG3, XRCC2, HACL1, LOC286190, TXNDC16, CYCS, KBTBD2, GTF3C5, SLC25A37, TMEM258, POR,
ZNF611, NDUFAB1, LOC100131496, FEM1A, SNRPE, CAP1, FLOT2, ARPC3, CXCL2, IRAG2, DCTPP1, GCHFR, BAGE5, EEF2, MTFMT, SIRT6, FXR2, CUL7, TBL2, VCF1, SEPSECS, EIPR1, NIFK, MEAF6, GPRIN2,
TRIM56, SYVN1, CERT1, DDX21, ETFB, ESYT1, CNBP, FBXL8, UBAP1, RNF141, NR2C1, PSMD9, CLPTM1, CFL1, AFTPH, PITPNC1, APRG1, CEP192, DHDDS, RPL10, FKBP14, ELMOD2, IDS, HIF1A, VMAC,
METTL25, HARS2, PAK2, LOC100499484, SMC5, ADAT2, ARF5, PPOX, IMPACT, BTF3L4, KCTD19, RHOF, CYSTM1, SLC38A5, MIR4674, MYG1, ARHGAP1, DSE, LINC00852, H2AC8, PAFAH2, MRPL24, ANKRD17, ATP5MC2, PPP1CC,
EIF5A, RPIA, DESI1, ZSCAN12, CEACAM16, TSACC, MTCH2, RCCD1, ARID3A, CEP95, DRC8, RRAGB, PPIF, SLC16A13, PPP1R12B, NSD2, COPZ1, ACTR2, SAMD4B, ETV1, CASP2, CENPW, PTMA, ADD1, PKN1,
MAP1LC3B2, RNF4, XRN1, LOC100288842, C5orf24, PHACTR4, FOXP3, OIP5, CNPY2, PHKA2, CISD2, ZBTB17, IQCN, MRPL18, COTL1, MACROH2A2, NOL9, YJU2B, VPS9D1, ARPC5, WWOX, NUDT5, C5orf34, LINC00189, NGRN,
MIR4309, FBF1, NCKAP1, EPHA1, DCLRE1C, TBC1D24, IRF2BPL, COPS4, CHST11, MEX3C, HCN4, NCEH1, ZNF653, SCAP, CDKAL1, NFU1, KLC2, SLC2A4RG, MINDY2, CHMP4B, SMG8, HADHB, ECM1, CDH23, ETF1,
FRG1BP, BCO1, TUBGCP4, WASHC5, MAZ, NCOA4, ZYX, VTRNA1-1, SNORD88A, AAR2, PPP1R12C, PIGO, TMEM35B, ZYG11A, SNORA16A, CMC1, SPC25, YTHDF3, SH3GLB1, CREBZF, YTHDC1, ATP6V1D, ZNF250, PIBF1, BATF2,
BRMS1, SREK1IP1, NUDT15, ZNF570, CDC42EP2, KMT5C, XPO5, ELL, UBXN7, DYNC2I1, HEBP2, EPS15, SNORD31, PRKAA1, ZNF555, LRRC59, FNBP4, MIR3655, NONO, MRPL49, RPL17-C18orf32, TBCE, REPS1, RNF113A, PCBP2,
CHEK1, SLC37A4, KPNB1, RIC8A, YJU2, DPP8, MIR3613, BRWD1, ECH1, ATP6V1C1, NOL11, HERC6, DPH6, PSCA, TPGS1, SNORD101, NSL1, ENDOG, RNU11, SAMD8, TBC1D2, PPP2CB, MAP7, MRPS16, ECD,
SNORA71E, DARS1, ZBTB4, SRP54, DIPK2A, SNF8, PUS7L, BHLHE40, TANGO6, PSMD1, PIM2, BCKDHA, MRPS33, MGRN1, LCN12, HYAL3, PAICS, CCNF, EPHX1, LASP1, CLU, ZNF215, NUP43, RAET1K, PLAGL1,
TEN1-CDK3, MAP2K5, MTMR10, SMG7, SNORD42B, ARL6IP1, METAP1, SRRM1, SMG7-AS1, SMIM8, MIR3913-1, WDR33, C11orf68, MFN2, COPA, MRPL17, NDUFS6, ZNF689, CSNK1G1, PANK3, GSS, DENND1A, TIGD4, TEN1, PTDSS1,
TOMM40, SNAP29, HTRA2, ZNF687, EEF1D, RCSD1, ABL2, LRRC47, SRD5A3, ALG3, RPL3, DLAT, CDC42SE1, NUDT7, USO1, HSPA4, OSGEPL1, SSU72, GATAD2B, PPP5C, SNORD88B, ST7-AS1, ACTR1A, ISOC1, ZNF35,
UBQLN4, DCTD, SMPD2, CCN1, VTA1, SMC1A, KDM2B, DDX27, OGFOD2, RANBP9, OTUD3, CLCN2, TIMM21, XYLB, BANF1, TRIM41, ACTB, DNAJC11, GOLGA4, ERCC1, H2AC21, GPR155, ZC3HAV1, GLO1, ARHGEF1,
SPRY4, KPTN, HINFP, MIR4657, EIF4H, NABP2, ZNF3, PRKCSH, CYSRT1, PEX3, CRK, ASS1, FBXL19, RTKN2, RPL35A, MSANTD3, ZNF706, CKAP2, BCAS2, ZNF576, S1PR1, ULK3, TRPC4AP, PPME1, SPDEF,
H2BC11, HAX1, COX16, ZNF816-ZNF321P, GPATCH2L, METTL23, LRWD1, MKRN1, TXLNG, GEMIN8P4, RASIP1, NRARP, SPSB3, TAF1D, DGLUCY, GPBP1, STX10, FYTTD1, FBXL15, TMEM239, MIR199B, DCAF5, EEF1AKMT2, SPOPL, RBM34,
MIR3913-2, MGAT1, TSC2, TEKT4P2, AQP3, MIF4GD, AP3S1, HEXIM2, DHPS, PGRMC2, PITHD1, ZNF343, GALM, SNAPC1, METAP2, RALBP1, LMLN, MTHFS, ZNF546, EIF2B3, ARPC1A, HILPDA, FBXL17, KNL1, RIOK2,
MED20, C1GALT1C1, TMT1A, HSPE1-MOB4, MNS1, SF3B3, ISG20, ESYT2, NDUFA1, NFIL3, H2BC5, ALG2, FBXL19-AS1, MIR1322, MITD1, ARMC7, HSPA8, PPP2CA, C21orf58, TBCC, KIF2C, AP1M1, PKHD1L1, PPAT, SGF29,
MAP3K12, SLC7A4, CENPM, CNPY3, GATAD2A, TMEM131L, SHC1, FUNDC2, SRBD1, IGBP1, RAB14, RPH3A, CCT3, ZSWIM8, CASKIN2, PIK3CA, ZNF614, TMEM186, RABAC1, ZNF33B, HNRNPR, SNX15, STRN3, TMEM208, EIF4E2,
E4F1, STING1, MRPL54, MRFAP1, UTP18, MAP4K1, GOLGA7, YDJC, LOC100130987, DGKI, LSM12, TMEM51, DNAJC19, MRNIP, CEP170, TET1, NDUFA2, SLC71A1, MEGF8, GHRLOS, LSM10, SIN3A, B2M, ICAM5, ERP44,
TUBGCP3, ZNF417, MIR4670, NFKB2, SPTAN1, ZFYVE16, CHTOP, PSMC5, LOC100268168, CDK3, PAGR1, CDS2, INTS1, TCP11L1, NUCB2, TNFRSF8, OSBP, EFTUD2, ANKMY2, RPL13A, ZSCAN26, SNORD96A, DDX11L2, SDHAF2, MRTO4,
SYTL1, DRC9, ZNF37BP, ZNF283, RCOR3, TXN2, DNAJC4, ALDH16A1, IRX5, AMOTL1, ZNF160, SCRN3, NFKBIL1, MCM3AP, STAT2, TPGS2, LAMP2, CIB1, RBBP5, NR0B2, ATAD2, ITGB1BP1, IRAK4, FH, MAGT1,
RGL2, FBXO17, MGST3, TRAF7, CARD19, KIAA1586, PCTP, POC1B, MTF2, ZBTB35, SNX9, IARS1, SFN, MIR4672, PTPN21, ANKRD45, RPS3A, COG2, SACK1A, NEMP1, PPP6C, IL4I1, SEPHS2, PSMC4, FNIP1,
GGCT, MRPS34, FTL, MIR4273, SIVA1, PDE4A, PDK1, OTUD4, LOC100287042, GPR176, ZNF26, FERMT3, MRPL23-AS1, PFKM, MYL4, ZNF460, CD300LG, ZNF740, H2AC12, RUFY2, DHX9, TULP2, PRDX1, ANKRD18DP, TSTD2,
TTC31, CTR9, EFHD2, CCT4, DYNC2LI1, SPATS1, MAN2C1, MVD, SCAF8, KIF22, TTC32, ARL8B, RPL27, ABCB7, GPATCH11, IFNGR1, MARCHF8, PEMT, TPT1, NSMCE2, ST13, FHIP2B, NSUN6, ZBTB41, ANKHD1-EIF4EBP3,
GBA1, TPK1, TRAF6, U2AF1L4, CHMP1A, GTPBP10, CPA4, POLR2E, LAMA5, SMIM13, OLA1, C9orf78, NUDT9, CTSV, MTMR3, SWSAP1, DTWD2, POP4, SH3BP2, ZNF786, PSMD8, PRMT7, NUDT4B, VPS37C, CAPRIN1,
PREP, FLYWCH1, ALOXE3, ACO1, FDXR, SNRPA1, CUTA, DAPK3, FDFT1, MLH1, TATDN1, CFAP36, PHPT1, PRECSIT, PPARD, CENATAC, BET1L, CCNT2, SNORD54, POLDIP3, PROCA1, MAD2L1, NRDC, MIR3193, PGM2L1,
NFKBIB, HKDC1, ZSWIM3, UBAP2, CLCN1, FBXO33, LTV1, ZNF225, UBE2D2, RPL36A, KCTD16, RUVBL2, KATNA1, ATP5ME, B4GALT3, SLC39A1, POLD1, SLC29A1, PARS2, UQCRC1, PMVK, ALDH1B1, RHOG, LYSMD3, BUD31,
RBM17, MIR4505, HARS1, MARF1, LMBR1L, MFSD8, PEX6, G6PD, TSLIG3B, CYB561A3, NAE1, DNAI4, LRRC40, INKA2, LIN28B, LOC100289361, CEP290, BCL2L2-PABPN1, PRR14, EGR2, PAAF1, RAD51, HSF2BP, GFOD2, RALGAPB,
RAPGEF6, MYO9B, TDRD3, ZNF513, ZNF816, DOT1L, CHMP4A, SPMIP8, NCKIPSD, VMA22, HSPH1, SARS2, CFAP298, APRT, TMEM219, AFDN-DT, LMAN2L, UBE2F-SCLY, CREBL2, STYX, TUBB4B, OGA, SMARCC1, UTP25, CAPNS1,
TOGARAM1, LPCAT4, AGPS, CALR3, CNOT11, MICALL2, DYNLRB1, NME1-NME2, LIN37, PSMA3-AS1, PC, SGTA, EXOSC8, MCU, OPA1, CELF1, AIFM1, SPNS1, SNORA40, MIR4738, NIPSNAP3A, SLC25A51, MPND, SAC3D1, FBXO34,
CIAO2A, TXNDC15, KNTC1, SENP2, UBL7, KDM1B, CSNK1D, UBE3C, BCRP2, RPL36AL, H3P6, TPTEP1, STIP1, CLPX, TMX4, SNORD98, RNASEH2C, TTI2, CYP46A1, ZNF436-AS1, H2AC11, CENPA, SRSF11, MINDY1, MRPL14,
MRPS12, GPR137C, ZNHIT2, UBAC2-AS1, HCST, PRMT2IP, REV1, MIR21, CDIPT, ZFP64, SQLE, PMS2, ZNF785, LOC647323, PDCD5, H4C3, ARPC4, ANP32A, CHD1L, LNX1, ZSCAN25, MIR4461, RNASET2, COQ4, CSTPP1,
STAG2, TRNT1, MAP2K1, ARL2, MTOR, TTC4, HBQ1, NPM1, FBXL9P, RBL1, ZNF674, PARPBP, MTPAP, SENP5, ANKRD62P1-PARP4P3, G6PC3, ST3GAL5, BMP1, SLC16A6, MAPK7, ACTL6A, LOC100270746, ZNF397, SRSF4, CD2BP2,
PTPDC1, H4C11, CPSF3, MEX3B, PPP1R13L, HIPK1, NUDT17, ZNF768, DDX23, MIR3184, ZNF589, NEDD4, COLQ, RPL26, NUP62, TRPS1, PPP1R16B, TIPARP-AS1, PAXBP1, GARS1, PPP3R1, TBC1D5, ATP8B2, ZNF688, KCNAB2,
TRIP10, TWSG1, UBE2W, RADIL, ANAPC10, PIGV, SPN, CRY1, SIRT1, KIF9, SMAP2, NOLC1, CENPO, SMARCD1, UBL5, MIR3677, NBR1, WTAP, ZCCHC9, F11R, C7orf25, TM4SF19-DYNLT2B, TTC41P, ATXN2L, RNASEH1,
ZNF789, SMPD1, LARP1B, DECR1, TAF13, LONP1, SAFB2, DEDD2, TIPIN, UGP2, CIZ1, KLF1, DCUN1D4, UCKL1-AS1, MIR4258, INVS, YME1L1, F2RL3, MAU2, MTRES1, ENTPD3, SND1-IT1, GLRX2, NDUFAF5, WDR55,
USP12, S100B, NDFIP1, DUSP19, STIM2, OGG1, RBM14-RBM4, VILL, ZNF823, TRIM54, TRMT112, YBEY, TONSL, BCL2L2, LGALS1, EDEM1, TXLNA, SLCO3A1, H4C9, LIMA1, TMX2-CTNND1, YIPF1, DVL2, PAEP, PEX11B,
NARS1, PATL1, NUDT16L1, ZNF205, MIR3654, SPR, GDAP2, MICAL3, WDR5B, LOC100506207, IQGAP2, RNF145, TBCA, CCDC178, PRPF19, NDUFAF3, SLC2A4, SPAST, H3C2, RANBP3, HSPA4L, TSGA10, SNORD50B, POLR3E, EZH2,
PHOSPHO2-KLHL23, C3orf80, IER2, EXOSC5, TSC1, SLC25A18, ZNF718, PGBD1, GGPS1, STRN, MIR4647, CHEK2P2, ANAPC11, VSIR, ATF7, HAPSTR1, ISY1, LOC644961, RBM4B, ZFP36L1, GTF2F1, ZNF846, USP16, ORAI3, ANKRD39,
SERAC1, KHDC4, RPL36, C4orf46, RPL6, DBF4, LARP4, TRIM52, EP300, CRNDE, TIMM50, ING2, TSGA13, MINPP1, ALKBH1, RNF207, EPB42, AIFM2, MIR4784, SMIM14, BAZ2B, USP35, SLC11A2, GALNT4, LRRC37A3,
SRM, PPP1R8, AZI2, ALOX5, AFMID, NKIRAS1, ZKSCAN3, S100A1, PEX7, MAN2B1, LOC81691, MCM3AP-AS1, OR2A14, ADAM10, CNOT9, SNX11, RAB31, TGS1, DNAJA2, ARFGAP2, CCS, BAK1, CCDC180, TMEM80, CFAP70,
PSMB7, DGAT1, MIR4638, RAB8A, SNX5, PCF11, SHPRH, PSMC2, H2AC17, ADAMTSL5, SNHG20, HEATR1, RPS10, SLC39A3, ANTXR2, SIRT4, CHP1, VDAC1, MIR4646, RHBDL1, ADCK5, FGF5, KLHL21, PARL, C10orf105,
ZNF165, MZF1, SF3B2, NBR2, MRPS28, ZNF441, H1-3, DNAAF2, PAIP2, DLG2, ISCA2, TMEM143, CNKSR1, ALYREF, MTRNR2L1, RBM7, FBXO5, H2AC15, APEX2, SC5D, PSMA1, AXDND1, ATG5, BLZF1, PTH1R,
SS18L2, M6PR, PTPN9, DCAF6, ANKRD26, TRIM14, HDLBP, RAB8B, SIX4, STKLD1, SEPTIN9, GUF1, TSEN54, TTN, NSUN4, AHCY, ZNF335, PRKAB2, HMGCR, LPXN, ORC1, SETMAR, ZC2HC1C, MESP1, TBK1,
MAN1A2, CXCR6, POP1, NCOA7, RSU1, CHERP, GOT2, ATP6V0D1, YWHAE, AGK, JOSD2, PCGF5, RTEL1, MMAB, CCDC138, NDUFC1, SZRD1, ANTKMT, STARD10, PPBPP2, PREPL, MIR129-1, ZSCAN31, DRAP1, KDM4A,
ANGEL2, PSPH, MRPS15, LSM4, UXT, MIR4732, IGF2BP1, SNAPIN, TXNDC9, RBM12, NUP50, XPR1, RPL23A, DRC10, BZW2, DNAJB1, FBXO42, CAPZB, EXOSC6, GIT2, HNRNPUL1, SDHA, PATL2, PRELID2, FLNA,
RRAS, USP28, SKA3, CLSTN1, SNHG7, TFAP4, KPNA2, UBLCP1, EOLA1, NRDE2, LOC100132356, ENO1-AS1, ZNF566, TMBIM1, KCNG3, SND1, MIR548N, NOXA1, WHAMM, GRIK1, DLL3, PKD2L2, MAN1B1, COX18, LENG8,
VPS36, SNORD28, FOXL2NB, ZNF714, MIR3918, ADAM17, FITM2, POLR3D, GSTK1, SLC9A1, CCT8L2, CREB3L4, PEX11G, DLEU2, DOP1A, SCYL3, MRPL30, ZNF146, ADRM1, TMEM209, SNORD124, XKR9, MIX23, KAZALD1, MRPL50,
PHTF2, PTRH1, EXTL2, CYTH2, MIGA2, PRRT2, SNORD110, AAMP, YIF1B, NUDT19, PRPH2, N4BP2, WRAP53, MAML1, FLAD1, ZNF189, DHDH, NIM1K, SREBF2, IFT80, DDOST, DDX6, CCNB1IP1, PDIK1L, WDSUB1,
HNRNPA0, CERK, SUFU, FOSB, MED26, SLC25A13, STXBP1, GPR108, TPCN1, HECTD4, LOC148413, TOMM7, STK38, TSNAXIP1, LOC646214, SFI1, RBM4, SPTLC2, TARBP2, DNAAF9, ZBTB11, LOC728752, ABCE1, ANKRD36B, ZNF268,
RAD23B, KIF21A, UCHL3, ATG7, CTSA, GNG5, PNP, SLC26A6, GDPD1, RBL2, HDDC3, NOP14-AS1, RAB6A, EGLN2, MIR4434, HNRNPC, TBC1D10B, PMFBP1, C18orf54, RFWD3, RTBDN, TRAPPC13, SURF6, SNORD25, CD151,
TKFC, NFYC, ELF1, CD63, KHDRBS1, CENPQ, SAP30BP, ARID4A, SNRPD2, MIR223, GAPVD1, LPAR5, MAPK14, RAD52, SNRPB, AP2A1, CHIC2, MIR3143, CEP152, AUP1, RTF1, AK2, KDM5C, STK36, PPIL6,
HNRNPUL2, NRBF2, RBM22, GCLM, EDEM2, DUS3L, DARS2, C2CD2, SYNGAP1, NDUFV3, MIR320A, SEC22C, R3HCC1, MIR3678, UTP6, SDE2, PCNT, EXOC1, SETDB1, THAP5, KYAT1, RPL36A-HNRNPH2, DCK, NUP37, UPF3A,
SNORA71D, POLR3B, MED17, SLC35A4, ZNF564, PCBP1, HEXA, LOC100272217, RBM18, TMCO6, DIS3, MAEA, RBBP6, AP4B1, NKRF, CMC4, NUBP2, ZFAND6, KEAP1, EEA1, PRMT9, PEX26, SNORD59A, ICMT, NETO2,
AOPEP, GOLGA1, CWC27, P4HA1, PHF5A, ANKRD34A, CKAP5, PTP4A2, HEATR6, RNF139, SAMD10, PRKAG1, TMEM138, EME1, FIZ1, B3GALT1, ALKBH4, SRCAP, IGSF1, PRORSD1P, PPP1R3D, PPM1B, SSBP4, MIR3652, CRACR2A,
KRT18, ACTN1, MLEC, TIGD2, SCML2, NTMT1, NDUFC2-KCTD14, BICD2, POLG2, CDCA5, POP7, RPL39L, ZCCHC8, CORO2A, KIF13A, MIR1915HG, RBM14, PHYH, HNRNPU, LYRM7, EID1, TTC16, SRSF7, FOS, HSPB1,
MORN5, POLE3, KLHDC3, BDH2, RNF8, ACOT8, MON1A, DNAJA3, ANXA2R, DAPK2, NUDT13, TMEM141, DUS2, DLX1, SGMS1, ABHD18, SMYD3, VAMP3, NKAP, KRTAP10-6, MAN1A1, MRPL12, CLDND2, KDM7A, THRAP3,
SLC38A2, PKN2, SPDYC, H2AC18, UBE2S, PHF6, STXBP4, TIMM13, LMO2, CFAP119, NEK2, CHD9, RSRC1, TSEN34, ALDOA, MICAL1, PPP6R3, ZNF775, TMEM234, CDCA4, CXXC1, TBC1D31, CENPS-CORT, DCAF13, RAN,
ANTXRL, NPC2, GLTPD2, LINC01547, MTERF2, TOMM6, ZNF554, BMS1P4, TMEM60, SEC61B, METTL25B, WDR31, TAF6L, ACBD6, BAZ1B, ACER3, MRPL57, ILRUN, SNORD58B, SNORD18C, PDAP1, RNF170, CDK1, ORAI1, LARS1,
FIRRM, LOC93622, OARD1, ZBTB33, NUP107, ANP32B, USP37, MIR3188, POU2F1, PPP6R1, NPAT, MADD, OTUD7B, DET1, LRRC42, TINF2, SSR1, YIF1A, ANKHD1, SEC14L1, CSTF3, SOCS2, ALKBH5, GOLGA2, SNX14,
GRIN3A, TM4SF19, COX5B, MLLT10P1, IFNAR1, PARP6, BLOC1S1, GUK1, NBN, MYO18A, CHMP4C, AKIRIN1, PIP5KL1, RASSF3, EIF3K, CAB39L, DCLRE1B, SLC39A9, ABCD4, CDT1, CCDC159, DDX51, ARV1, NDC80, MFHAS1,
API5, HCG25, EIF3D, ZNF408, ARIH2, C3, SESN2, TTLL11, TMEM126B, TSPAN17, EIF3E, CDC73, COPS2, PRPF6, NT5C3A, CAMKK2, RMND1, TUBAL3, SH2B1, NUP205, FAU, CACNB3, NME7, GMNN, PIAS4,
NARF, EME2, TSSC4, C1orf159, INAFM1, DLG5, B3GALT4, ACSS2, GGT7, USP36, HEPH, DELE1, MIR4716, ZNF169, RSRC2, PKM, SLC25A15, ZC3H15, CABLES2, CCNG2, BSG, CSKMT, NDUFAF1, SIRT2, UQCRC2,
LZTS2, XRRA1, TAF1B, ZDHHC12, LIPT2, PIP4K2C, LOC642236, PORCN, RPRD1A, CEP135, CCNL1, PKNOX1, HSPD1, SLC25A24, CDC37, ATP6V1E1, MIR611, MIR490, MIR3199-2, SLC29A2, BST2, SAV1, MTMR9, SMARCAD1, MARK3,
PRRC1, ZNRD2, FOXN2, FANCA, SLAIN2, CMC2, NAA80, NDUFB11, SCARNA16, CNOT10, ERCC4, LOC643339, ZDHHC13, SLC39A10, PRDM4, TMEM238, POC1B-GALNT4, ATAD2B, EIF4E, NACA, SMARCC2, MIR141, COMMD8, ECE2, TMUB1,
TSPAN15, PCNP, ATF4, PPIG, TFB2M, WBP2, ENOSF1, ISG20L2, RIF1, ZNF561, ESPN, NUP210, CCDC127, RPL37A, PRKCI, COQ9, ERBIN, MMD, SLC33A2, H2BC12, THAP2, MED28, ICE1, TMOD3, EMILIN2,
TTC7A, SLX4IP, TUBB6, SSBP3, CAPN15, UBA52, CCDC107, THEM4, IGDCC3, EFNA1, MDM4, MCM4, SNX3, PTPA, HNRNPM, MRPL15, RPP14, COL6A4P1, ZNF543, TOMM20, OR2L13, MIR3651, NAF1, ZNF195, SMPD4,
NIF3L1, RAD1, CCT6A, NFIA, PRR14L, BSDC1, SEH1L, UBAC2, TEX10, PBLD, TTC13, B3GAT3, CERCAM, RB1CC1, ZNF292, DEAF1, PPP2R3C, TTYH2, RNU12, STARD3NL, RIDA, TMED1, PARK7, RAD50, ZNF485,
TMEM205, LRG1, ACCS, PRKAB1, MCM7, HSPA5, ARL2-SNX15, MTREX, SAMHD1, VKORC1, HNRNPF, USP1, BCAP29, RPP40, KLHL41, VIRMA, H1-2, NOP14, PGLYRP1, HMGB2, ESRRA, SHARPIN, ANO10, CELSR2, UQCC3,
C5orf22, WWP1, TBC1D23, TLE6, CLN3, MSL2, ZNF24, DBF4B, SCAF11, TMC7, MED14, SEC22B, MBD4, ZNF83, P2RX4, CDC25B, SNORD29, MIR4426, ST3GAL1, GTF3C2, SYMPK, CHAF1A, NEK1, UBE2B, PSMA5,
KLHL7, XRN2, MISO1, SH3BP5L, CCNE1, IREB2, TTI1, ZC3H3, CYBRD1, TRMT1, RPS6KC1, DPY19L4, LINC00526, TRAM2, FKBP3, MEA1, PRCD, KAT5, FOXK2, EARS2, PHLPP1, RPS27A, MIR451B, CTNNBL1, TMEM185B,
KIAA1143, GAN, MSRB1, TIMELESS, PTRHD1, ZNF627, MAF1, SLF2, NABP1, DNAJC2, TBC1D14, ELK4, RWDD1, APOC1, TNFSF9, HMMR, ZNF276, PIGH, LONP2, BRCC3

Link: http://www.ncbi.nlm.nih.gov/gene/8850
